# cellular response to UV-B

Organism: Homo sapiens
Source: Harmonizome dataset GO Biological Process Annotations 2023
Set type: biological process
Association: gene-biological process associations from curated gene annotations
Measurement: association by literature curation

Any process that results in a change in state or activity of a cell (in terms of movement, secretion, enzyme production, gene expression, etc.) as a result of a UV-B radiation stimulus. UV-B radiation (UV-B light) spans the wavelengths 290 to 320 nm. (Gene Ontology, GO_0071493)

Genes (12):
CRIP1 MAPK14 CDKN1A NLRP1 SPAM1 MME MAPK11 MFAP4 STK11 HYAL2 MAP3K20 HYAL1

Link: http://amigo.geneontology.org/amigo/term/GO_0071493
